# glutamate synthase (NADH) activity

Organism: Aspergillus nidulans FGSC A4
Source: Gene Ontology annotations
Aspect: molecular function
Evidence codes: IBA biological aspect of ancestor; IEA electronic annotation; IMP mutant phenotype; ISA sequence alignment

Catalysis of the reaction: 2 L-glutamate + NAD+ = 2-oxoglutarate + L-glutamine + H+ + NADH.

Genes annotated directly (1):
- ANIA_05134 (glutamate synthase (NADH)): enables, IMP PMID:9933358; IBA; IEA; ISA PMID:9933358

Identifier: GO:0016040
Parent terms: is a glutamate synthase activity
